HS 936.T
Homo sapiens, Harmonizome dataset Klijn et al., Nat. Biotechnol., 2015 Cell Line Gene CNV Profiles

Set type: cell line
Association: gene-cell line associations by copy number variation of gene across cell lines
Measurement: copy number variation by microarray

High copy number (1640):
MAPT-AS1, SPPL2C, MAPT-IT1, MIR1263, RPS7P5, LMX1A, RXRG, CRHR1, TBX4, LINC02875, TAFA5, LOC284933, ARHGAP8, PRR5-ARHGAP8, EFCAB6, SHISAL1, MPPED1, MIR4535, DPYSL4, MIR378C, SULT4A1, KIAA0930, JAKMIP3, MIR3667, EFCAB6-AS1,
FAM204A, LOC90834, PARVG, GTSE1, TBC1D22A, CFAP46, HSPA12A, CELSR1, BRD1, LARGE1, PHF21B, STK32C, SPMIP5, PWWP2B, LPEQ6126, MIR1249, LINC00867, TRMU, APBA2, CHKB-DT, CHKB, EMX2OS, KLHDC7B, PVALB, CHKB-CPT1B,
LARGE-AS1, SYCE3, LINC02870, CPT1B, TBC1D22A-AS1, BIK, SHANK3, SAMM50, MIR3201, LOC387720, FOXI2, GTSE1-DT, LINC01310, CACNG2, GRK5, PNLIPRP2, PARVB, MCAT, TST, HDAC10, NCAPH2, LMF2, SCO2, NUP50, KCNK18,
MPST, MAPK12, NUP50-DT, TUBGCP6, SLC18A2, TYMP, CIMAP1B, EMX2, ATXN10, LINC00207, ADGRA1, MAPK11, IFT27, MIR4762, PRR5, MAPK8IP2, CIMIP4, NCF4, PLXNB2, LRRC27, LOC339685, DENND6B, PACSIN2, TMPRSS6, LOC100506813,
ZBED4, ARSA, KCTD17, TTLL1, TSPO, PDZD8, IL2RB, MIR3667HG, PTPRE, MIR4297, OCA2, PRDX3, ADM2, MIOX, SBF1, FOXRED2, RPL23AP82, RABL2B, ACR, KNDC1, TTC38, TUBGCP2, VAX1, MIR3663, NPS,
GRAMD4, BUB3, GFRA1, EBF3, MGMT, SELENOO, ADAM8, HMX2, CSF2RB, PNPLA3, PPP6R2, MIR202, SREBF2, EIF3D, LL22NC01-81G9.3, VENTX, CCDC134, SMIM45, SHISA8, CENPM, TNFRSF13C, MIR378I, MIR33A, UTF1, WDR11-DT,
HMX3, CDPF1, PRLHR, PNPLA5, CAPN3, SNORD115-33, SNORD115-34, SNORD115-32, SNORD115-30, SNORD115-31, MIR4764, PKDREJ, GOLGA6L7, TXN2, MYH9, DUOX2, TRABD, ZNF106, GANC, ALG12, CLRN3, LHPP, VPS39, LOC100506255, TTLL12,
NKX1-2, C10orf120, LOC100506679, LINC01164, MOV10L1, PDCD6IPP2, SPRN, LCMT2, SCUBE1, ZNF511, TMEM87A, MIR627, WDR11, MIR4681, RMDN3, ENTHD1, C1QTNF6, SNORD115-14, SNORD115-16, SNORD115-17, SNORD115-21, SNORD115-20, SNORD115-23, SNORD115-22, SNORD115-25,
SNORD115-24, SNORD115-27, SNORD115-26, SNORD115-29, SNORD115-28, SNORD115-18, SNORD115-19, SNORD115-15, PWAR4, SNORD115-13, GCHFR, ATP10A, CATSPER2, CERK, GLRX3, SLC5A1, C10orf143, SNORD115-1, HAUS2, SNAP23, LRRC57, SMTN, GALR3, SNORD115-10, SNORD115-11,
SNORD115-6, SNORD115-7, SNORD115-8, SNORD115-9, INPP5J, KNL1, SIRAL2, GCAT, SNORD115-5, MRPL42P5, MTG1, GABRB3, PPARA, LOC100132202, HERC2P9, HERC2, ZSCAN29, MAPDA, TUBGCP4, TP53BP1, LINC00929, GOLGA8G, GOLGA8F, MIR4509-2, MIR4509-3,
LOC645202, ARFGAP3, STARD9, SORD, GOLGA8M, PANX2, SNORD115-12, RPUSD2, LINC00229, TMEM161B, DUOXA2, UPK3A, OTUD7A, C22orf42, AP1B1P1, TGM5, ADAM12, TGM7, RFPL2, TMEM161B-DT, DMBT1, DUOXA1, SSTR3, SNORD115-3, SLC5A4,
SNORD115-4, SNORD115-2, STRC, PPIP5K1, MAP1A, DRG1, LOC100508782, FAN1, RAC2, CTAGE7P, CALY, CKMT1B, RNU12, LOC100506737, LOC100289656, WHAMMP2, TRIOBP, H1-0, CYB5R3, TEX36-AS1, LOC100652925, SELENOM, TEX36, RTF1, RFPL3,
PLA2G4F, EPB42, RFPL3S, LOC339666, RAD51, RAD51-AS1, CCNDBP1, FBLN1, EIF4ENIF1, C15orf62, CKMT1A, SNORD116-6, SNORD116-5, SNORD116-4, SNORD116-1, SNORD116-3, SNORD116-2, SNORD116-21, SNORD116-10, SNORD116-12, SNORD116-7, SNORD116-9, SNORD116-8, SNORD116-20, SNORD116-19,
SNORD116-18, SNORD116-11, SNORD116-13, SNORD116-15, SNORD116-14, SNORD116-17, SNORD116-16, MIR3199-1, MIR3199-2, TERB2, CDAN1, CCDC32, HTR1A, RNU6-28P, POLDIP3, ELFN2, MAST4, DNAJC17, LOC100130899, SNORD109A, CDC42EP1, MLC1, RIBC2, NOL12, LGALS1,
CRELD2, LGALS2, PLA2G3, PDXP, TTC28-AS1, LOC100130111, PDIA3, RRP7BP, HERC2P10, CATSPER2P1, LOC283038, SACK1F, MFNG, GRAP2, MMP21, EDRF1, FLJ37035, LOC100505727, CARD10, PITPNB, LRRC3, SNORD43, RPL3, SNORD83A, SNORD83B,
SNORD139, NDUFAF1, TUG1, RTCB, BCCIP, MIR4484, NUSAP1, UROS, SHF, IVD, KNSTRN, MORC2, MIR3944, ECHS1, SNORD116-25, SNORD116-26, PAOX, CHST14, BAHD1, ZFYVE19, SNORD116-22, SNORD116-24, SNORD116-23, LOC283710, CBY1,
BPIFC, KLF13, SUN2, FAM227A, GTPBP1, CD180, FUOM, PRAP1, LHFPL7, ARHGAP11B, LINC01561, RNF185, JOSD1, TOMM22, LIMK2, PIK3IP1, PATZ1, MGC15705, LINC01521, MAST4-AS1, SNORD116-27, SNORD116-28, SNORD116-29, MIR3928, ITPKA,
SFI1, OSBP2, DEPDC5, INO80, CHRFAM7A, GGA1, SH3BP1, GOLGA8T, GOLGA8J, ULK4P3, LINC02249, PRR14L, PLPP4, LRRC3-DT, GOLGA8H, ULK4P2, LOC100652840, LINC00992, LTK, MIR3200, DUOX1, POC5, RASGRP1, HMGN2P46, BLOC1S6,
SERHL2, SLC30A4, LINC00685, TSPEAR-AS2, DUSP18, ANKDD1B, MCHR1, APOL6, PLCXD1, SYNGR1, PRR34-AS1, PRR34, LINC00899, GABRG3, PISD, DNAL4, MIR4715, YWHAH, PLA2G4D, UBE2CP4, YWHAH-AS1, TJP1, FBXO7, SLC28A2, CYTH4,
DMC1, SMC1B, TMEM62, THBS1, NPTXR, SNHG14, PWAR1, OIP5, AFG2B, CBX6, JMJD7-PLA2G4B, MIR147B, COXFA4L3, DISP2, KDELR3, TRPM2, TMCO5A, TSLIG3B, MARCHF3, SSBP2, RRP1B, PLA2G4B, UBR1, SRP14, GRK3,
ATP6AP1L, A4GALT, BUB1B, LOC100288637, C5orf63, RPS23, MORC2-AS1, TTLL8, ARB2A, DDX17, GOLGA8A, TTBK2, DPH6, LOC100506271, GATM, PAK6, SPTBN5, SLC35E4, CMYA5, MIR1233-1, ZNF366, TENT2, APOL1, LOC100128531, ADAMTS19,
LOC100289090, LOC100128714, CWC27, CCDC9B, TNRC6B, CHSY3, INAFM2, PHGR1, ATP5MGL, ADSL, MIRLET7BHG, MIRLET7A3, MIRLET7B, MIR4763, MIR3619, GPR176, PPP1R14D, MIR4310, SPRED1, DPH6-DT, SGSM3, FSIP1, RGS7BP, SLCO6A1, OIP5-AS1,
POU5F2, PDXK, PCDHGA1, HMGXB4, CLDN14, PCDHGB8P, SV2C, CHP1, TCN2, PCDHGA2, APOBEC3H, BMF, PLCB2, PHF5A, PCDHGA3, PCDHGB1, HSCB, PCDHGA4, PCDHGB2, HSF2BP, PCDHGA5, MIR2277, PCDHGB3, PCDHGA6, CBX7,
TAB1, LOC100506472, APOL2, LOC730668, PCDHGA7, ANKRD63, TOB2, AGPAT3, SHISAL2B, PCDHGB4, SREK1IP1, AVEN, PCDHGA8, SLCO4C1, LOC100505534, ISX, PCDHGB5, EXD1, PCDHGA9, MIR3942, SEC14L4, MIR4460, SEC14L6, NBPF22P, DHRSX,
PCDHGB6, NR2F1-AS1, ATG10, ZC3H7B, TIMP3, MRTFA, JMJD7, CHADL, MB, PES1, RRP1, CSTB, MIR4803, WDR41, RANGAP1, CFAP410, SRP14-DT, PCDHGA10, APOBEC3G, EHD4, APOBEC3F, EIF2AK4, NFAM1, WNT7B, PCDHGB7,
PAK6-AS1, PDGFB, PLA2G4E, CHAF1B, TEF, GABRA5, TRAPPC10, CCDC117, SLC12A6, KCNJ4, PCDHGA11, LOC400927, MTMR3, CDIN1, CHRM5, EMC7, PGBD4, MN1, LINC00308, SDC4P, MINAR2, XBP1, ACOT12, CKMT2-AS1, ZCCHC9,
SEC14L3, MIEF1, CACNA1I, LOC728637, ATF4, RPS19BP1, MYO18B, LOC284837, ANP32AP1, SERINC5, TOM1, CSNK1E, KRTAP13-1, CCDC157, KIAA1656, PART1, SF3A1, TBC1D10A, IL17REL, AQR, ZNF770, SNCAIP, DTWD2, RGMB-AS1, TAF7,
RGMB, ASCC2, GAL3ST1, NOP10, CRYBB3, MIR4280, GRIK1, MEIS2, MEGF10, PWRN1, THBS4, CKMT2, WDR36, TSLP, HORMAD2, CSNK1A1P1, PCDHGA12, MTX3, MIR3909, HMOX1, KRTAP19-6, KRTAP19-7, KRTAP6-3, KRTAP22-2, SLC25A2,
KRTAP22-1, KRTAP6-2, KRTAP6-1, NR2F1, CRHBP, ZBED3, SNORA47, AGGF1, CHAC1, ZNF474, LINC00313, LOC145845, APOL4, TCERG1L, MGAT3, OSM, MIR1244-2, RHOV, CAMK4, APOL3, NCAM2, ZBED3-AS1, NUTM1, LPCAT4, RNF215,
KRTAP15-1, APOBEC3A, SEC14L2, KRTAP19-2, KRTAP19-3, KRTAP19-1, KRTAP19-4, KRTAP13-4, KRTAP13-3, KRTAP10-9, FBN2, LINC02915, BTF3, CRYBB2, PIM3, KRTAP10-10, ARHGAP11A, APOBEC3D, CASTOR1, KCNN2, GRIK1-AS1, HLCS, PWP2, DEPDC1B, KRTAP10-1,
MORC3, TMCO5B, KRTAP20-4, KRTAP20-1, GATD3, GOLGA8O, GOLGA8N, GOLGA8K, LOC100653133, ULK4P1, WHAMMP1, SGSM1, TSPEAR, COMMD10, TIAM1, MTFP1, NREP-AS1, PCDHGC3, VCAN, SPINT1, NPAP1, LINC02694, LIF, TCF7, UTP15,
ANKRA2, TMEM174, CTXN2, KRTAP19-5, KRTAP20-3, KRTAP20-2, DLL4, SLC12A1, LOC646513, PDE8B, TCF12, CSNK1G3, EMC4, SQOR, URB1, MIR5706, LMNB1, DMXL1, LOC100507657, FOXD1, PCDHGC4, LINC00320, STARD4, KRTAP10-3, POFUT2,
FAM81B, ACSL6, HSPA4, MIR4327, KRTAP13-2, ZCCHC10, CARTPT, LOC100505841, GSTTP2, KRTAP10-8, KRTAP21-3, GRIK1-AS2, SKIC3, PCDHGC5, STARD4-AS1, CABIN1, GREM1, KRTAP10-2, ZNRF3, EPB41L4A, PJA2, SIM2, CHD1, RASGRF2, NIPSNAP1,
KATNBL1, MCM5, DOP1B, CHEK2, TMEM171, PRRC1, LINC00307, CLDN8, KRTAP21-2, LOC339622, KRTAP21-1, UNC13C, POLR2M, MRAP, APOBEC3C, CEP120, DUT, SNORA80A, APOBEC3B, ARSK, URB1-DT, ABCG1, SPZ1, LOC644936, KRTAP10-4,
KRTAP10-5, SUSD2, RYR3, ARHGEF28, NREP, KRTAP10-7, LOC100652894, AFF4, CCL2, SNCAIP-AS3, ARSB, SCG5, KRTAP10-6, THOC5, FSTL4, MIR4510, CCL7, KRTAP26-1, CBR3-AS1, CLDN17, NIPA2, LOC100289230, MIR155, EPB41L4A-AS2, LINC00515,
MIR155HG, NEFH, RFESD, MRPL39, KRTAP24-1, KRTAP25-1, ZBED1, MIR3977, LOC391322, GSTT1, MIR4461, MTMR10, GOLGA8B, MIR1233-2, CBS, NF2, SEMA6D, NUDT12, LINC00102, SNX2, MAGEL2, GSTT4, KCTD16, CBR3, SYN3,
RSL24D1, DCANP1, TIFAB, PIGP, LNPEP, GPR150, LOC145783, UQCR10, DSCR8, SPATA9, KRTAP23-1, KRTAP27-1, CCL11, LINC00160, ALDH1A2, MACROH2A1, TICAM2, TMED7-TICAM2, LEAP2, APP, LIX1, LINC00317, LYRM7, CYFIP1, LOC642852,
SEPTIN8, HINT1, LOC100289673, KREMEN1, TMED7, SOWAHA, SCART1, TUBGCP5, SLC12A2-DT, VPS18, RASD2, LOC100507480, MIS18A, IL3RA, SLC25A6, TTC3, CCL13, FAM53B, LINC01023, CTXN3, CHRNA7, ZNRF3-AS1, CSF2, IL3, SLC12A2,
EPCIP-AS1, KRTAP8-1, DDX4, RIOK2, EPCIP, NDN, KCNE1, CCL1, YTHDC2, RAD50, IL13, IL4, SDF2L1, CCDC116, CCL8, IL5, DIAPH1, CCNI2, LINC00319, CXCL14, MIR548J, GGT5, CRLF2, POM121L9P, LOC648691,
DSCR9, ZMAT5, SPOCK1, LINC01426, RAB36, BCR, SPECC1L, C22orf31, ASMTL, UMODL1, MIAT, RFPL1S, RFPL1, DSCAM-IT1, SEZ6L, GSTT2, CABP7, ASMT, CSF2RA, FLJ46010, ASMTL-AS1, UMODL1-AS1, MIR1289-2, POM121L1P, GGTLC2,
KIF3A, IL31RA, UPB1, GDF9, SHROOM1, UQCRQ, LOC100133286, HAPLN1, SNX24, ASIC2, AP3S1, GOLGA6L2, DDT, DDTL, PCSK1, DSCR4, GSTT2B, SLC37A1, KRTAP11-1, MIF, ZNF608, MIR802, MZB1, PROB1, SPATA24,
CDO1, ATG12, RUNX1, SLC23A1, ERAP2, KRTAP19-8, CATSPER3, SLC5A3, RAB27A, COPS2, APC, RIPPLY3, MIR4716, VDAC1, MRPS6, EPB41L4A-AS1, SNORA13, CRYBB1, PFKL, SRP19, CRYBA4, LINC01554, GCOM1, NEUROG1, PAIP2,
DNAJC18, CBR1, LOC340074, FLJ31104, KRTAP7-1, LOC100652871, PRAME, LOC100506526, COL18A1-AS1, U2AF1, ELL2, SLC19A1, FEM1C, CLIC6, EVA1C, SOD1, SLC38A9, SUMO3, GJD2, LOC100505658, KCNJ15, ZNF295-AS1, IGLL5, YDJC, MIF-AS1,
EWSR1, GALK2, IGLC1, DSCR10, PAXBP1, KRTAP10-11, UBE2G2, KRTAP12-4, MX2, ZNF280A, MIR650, LOC388882, LINC03122, FBXW4P1, MCC, RASL10A, SYCE1, ARL14EPL, GABPA, GAS2L1, MIR583, SLC2A11, ZNF280B, ATP5PF, CCNB2,
ECSCR, STING1, KRTAP12-3, KRTAP12-2, KRTAP12-1, PWRN2, NDUFAF4P1, RHBDD3, PDE9A, MIR3653, SNORD125, LOC100506403, IL6ST, VPS26C, JAM2, HARS2, AP1B1, BACH1, WDR4, RHOBTB3, HARS1, DND1, MIR3655, WDR55, NDUFA2,
IK, TMCO6, DERL3, RCAN1, D21S2088E, RSPH1, NIPA1, SMARCB1, DCP2, C5orf15, CAST, KCNE2, LINC00315, MYO1E, LINC00316, PLPP1, SCAF4, CYP2E1, DNMT3L, ZNF70, PPIC, ZMAT2, GUCD1, UBE2L3, ICOSLG,
RUNX1-IT1, BACE2, DHX29, CCDC112, LOC150051, SYNJ1, GOLGA8S, HERC2P7, GOLGA6L22, GOLGA8EP, SMIM11, TMEM184B, MATR3, CD14, CHCHD10, C22orf15, MMP11, HERC2P2, VPREB3, PAXBP1-AS1, LINC00158, SPMIP10, POTEH, LOC100508046, LOC400879,
OR11H1, ACTC1, MIR301B, MIR130B, DNAAF4, TFF3, SNRPD3, PHAX, LINC00163, FBN1, ITSN1, EIF1AY, KRTAP10-12, TTTY10, CGNL1, SIK1, RPS4Y2, LINC00310, LOC100129233, REEP5, MIR628, DNAAF4-CCPG1, ZBTB21, LOC388820, ADORA2A-AS1,
ADORA2A, YIPF5, SEMA6A, SETD4, ADARB1, PPP1R2B, CRYAA, LOC100288336, SERHL, LOC100129027, CFAP298, IL9, VTRNA1-2, PGGT1B, VTRNA1-3, VTRNA1-1, SHC4, PIGB, ZNF280D, IRF1, MIR2116, LDHAL6B, MTREX, MIR3936HG, SLC22A4,
MIR5687, ERAP1, LOC100509780, ALDH7A1, CCPG1, AIRE, PYGO1, PIERCE2, EID1, CEP152, SSR4P1, RGL4, GLRX, RNF138P1, LVRN, PLAC4, TOP1P2, SLC25A48, HDAC3, PPIL2, LOC645405, PIWIL3, PRDM15, FAM3B, LINC00322,
TRIM36, YPEL1, HBEGF, PICSAR, RSPH14, GZMA, PRTG, PCBP3, ADAM10, SLC4A9, GUSBP11, IGIP, FBXL21P, PITX1, LINC02900, ZDHHC8BP, GNAZ, AA06, ERG, ISL1, SNHG4, TSSK1B, SPPL2A, COL18A1, PKNOX1,
PDLIM4, CCDC192, FLJ41733, GABRG2, FGF7, DYRK1A, GRAMD2B, TRPC7, MKRN3, MIR4508, C2CD2, RNF111, GABRA1, FAM227B, SNORA74A, LOC642366, MIR3197, CARINH, TMEM50B, EMID1, IFNGR2, MIR5692B, ONECUT1, GPBP1, OLIG2,
LINC00926, P4HA2, UBASH3A, GRIA1, GOLGA8IP, SECISBP2L, ATP8B4, LOC283683, LOC729900, WHAMMP3, MYO5C, HSP90AB4P, PTTG1IP, PURA, MIR1266, LECT2, OLIG1, BCRP3, POM121L10P, TEX9, MYO5A, MNS1, MIR5692C1, LOC100652901, SLC22A5,
NDUFV3, MIRLET7C, MIR99A, RFX7, MIR3936, GGT1, CES5AP1, LRP5L, CYSTM1, DTWD1, LINC00323, UBE2D2, GLDN, LRRC75B, TFF2, MINDY2, SPACA3, HUNK, TTTY12, TCP10L, UBL7, ACTBL2, ATP6V1E1, TNFAIP8, MALINC1,
MAPK1, LINC01311, SLC25A1, LINC00189, PPM1F, SLTM, IFNAR1, UBL7-DT, CCNO, ANKRD55, TIMD4, SEMA7A, MX1, ARHGAP26, TSSK2, ESS2, DHRS11, CDC20B, TFF1, HSFY1P1, RRP7A, GABPB1, GSC2, MAPK6, LOC100286925,
MIR449C, MIR449B, MIR449A, GPX8, MCIDAS, CLTCL1, MGC15885, GABRB2, CHRNB4, ANP32A, TTTY16, ANP32A-IT1, MIR4312, LINC00649, TGFBI, LOC400863, GZMK, HAVCR1, RELL2, TTTY18, TTTY19, GABRA6, PEX26, AP4E1, GET1,
SMAD5-AS1, TRPM7, ARHGAP26-AS1, CRYBB2P1, SMAD5, PFDN1, LINC00159, GNB5, LINC01548, VTRNA2-1, PSMG1, PRKY, CXXC5, TMPRSS3, MIR4759, NRG2, GABPB1-IT1, HDC, ESM1, FAM170A, DCAF13P3, LOC646938, HEMK2, ANKDD1A, MYO19,
ITGB2, PRAMENP, CLK3, RORA, ZNHIT3, FANK1, BRWD1, YBEY, PCNT, ADAMTS7, NEDD4, ATP5PO, ARID3B, ICE2, LOC389332, B3GALT5-AS1, GGNBP2, GABPB1-AS1, HSD17B4, MRM1, PWAR6, TOP3B, DRICH1, BCL2L13, LEO1,
PIGW, ETS2, IGLL1, USP8, IRGM, CYP1A2, MIR4513, PLEKHO2, LINC00161, ADAMTS5, LOC100652972, CSK, ISLR2, BRWD1-AS1, CORO2B, MIR4712, IGLL3P, SLFN13, SLFN12, KCNJ6, GAPT, RIPK4, FOXB1, IL10RB-DT, IFNAR2,
MCM3AP, C21orf58, CECR2, CCL14, CCL15-CCL14, ATOSA, HAVCR2, BCL2L10, CYP19A1, ARPP19, CTSH, C21orf91, LINC03147, PCP4, EWSAT1, MINAR1, MIR4713, HMGN1, AQP9, CCL23, LIPI, NR3C1, RBPMS2, PML, MCM3AP-AS1,
CCL16, CCL15, MIR1272, LIPC, SLC25A18, STRA6, EDC3, SPESP1, PLK2, TLN2, GOLGA6A, LOC732265, LOC283731, USP50, LOC440292, ARGFXP2, PPP2R2B, TMOD2, CYP1A1, LSS, ZNF300, SPATC1L, MICAL3, C21orf91-OT1, PIF1,
LTN1, BMS1P20, ISLR, SLFN12L, SCG3, TMPRSS2, LCA5L, IL10RB, GJA3, GARIN3, MED7, LINC00113, USP16, LMAN1L, CCT8, ADAMTS1, DGCR2, ANXA2, LYSMD2, NOX5, PSD2, RWDD2B, VPREB1, MIR125B2, CHODL,
SLC27A2, ADA2, LRRC37B, SH3GL1P1, TMOD3, HMGXB3, IL17RA, FLJ41941, XKR3, GJB2, FCHSD1, ANKRD62P1-PARP4P3, TMPRSS15, MIR581, LOC645752, MIR548AE2, TMEM121B, HMG20A, RBM11, SH3BGR, TPTEP1, LOC400867, MIR648, LOC91450, IDH3A,
CCL18, CNOT8, FAXDC2, COPRS, STOML1, CPLX3, SLFN11, SH2D7, MIR378H, TBC1D2B, TMC3, GEMIN5, BID, SUZ12, CSF1R, MAP3K7CL, HDHD5-AS1, TIPE3, HDHD5, CYYR1, CECR3, JAKMIP2-AS1, IFT88, JAKMIP2, FAM114A2,
GJB6, FTCD, CXADR, PEAK1, MMP28, TAF15, LARP1, CLDN5, ULK3, SPG21, B3GALT5, MIR99AHG, MRPL22, IGSF5, MAN2C1, KBTBD13, LINC00528, NEIL1, MIR631, COMMD4, ACSBG1, PDE6A, ITK, TIGD6, TIPIN,
DPYSL3, UBAP1L, MFAP3, RAB3C, CCT8L2, DGCR11, SCARNA14, PI4KAP2, RIMBP3C, TMEM191C, TCOF1, DIS3L, DIP2A-IT1, CIB2, MIR3198-1
